Set: neurons
Species: Homo sapiens
Database: Harmonizome dataset Phosphosite Textmining Biological Term Annotations
Set type: biological term
Association: protein-biological term associations by occurrence of biological term in abstracts of publications describing phosphosite on protein
Measurement: association by text-mining

Genes (574):
ADD2 H3C1 GRM2 PTPRA GRIA4 IGF1R PLK2 HDAC5 HDAC6 KCNB1 PJA2 NCAM1 ERBB3 KCNQ2 PLD1 NME3 CRMP1 SNCB SYN1 LIPE NLGN1 MAPKAPK2 BSN CALM1 FLRT1
CLCN2 PKN1 LRRC4C ITPKA DNM1 PLN ADD1 CABP4 PRPF19 TUBB2B ALK TH FES TRPV1 APP BASP1 FUS GRIN2B RPS6KA1 CDK1 LMTK1 MEF2D RHOT1 FGFR2 SYN3
P2RX3 MAPK1 PPP1R1A EIF2AK3 DOK7 HES1 DOCK6 SET BCL2L1 USP8 SLC12A4 KCNK18 SYT4 TRPV4 NES STXBP2 KCNJ11 BAD LIMK1 RPS3 GRIK2 GNA11 SMN1 HTT CACNB2
GABRB2 ERBB2 LAT CAMK2A GRM1 TACC3 HTR1A PIP5K1C SCN4A ADRB1 RYR2 NR4A1 IQGAP1 HAVCR2 PIK3C3 KCNJ5 NCKIPSD STXBP1 ARAP3 PTK2 STXBP5 EZR NEDD4L ATP1A1 SF3B1
TAOK2 SLC12A5 CDK2 PPP1R1B H3-3B TPGS1 ACLY PTPN5 E2F4 SNAP25 NDEL1 KCNA3 CDH13 REM1 DISC1 GPM6A MAPK11 TUBB3 NDE1 PTK2B GJD2 GABRA4 GRIP1 GRM7 EGFR
SIPA1L1 SLC1A2 ABI1 KALRN RPS6KA3 SUDS3 CRYAB GSK3A NEFH MAPK14 WASF2 CRTC1 RPS6KA5 DBN1 PDGFRB SLITRK1 GABRB1 MAP1B CKAP4 CPLX2 COIL SLC1A1 CPEB1 ADCY8 MDM4
APLP2 CPLX1 DPYSL3 ARPP21 SLC6A4 PFN2 RDX RAB11FIP5 MAPK9 PBK MAP3K11 GABBR2 BACE1 REM2 APEX1 FOXO1 KCND3 PRKN MAP2K1 GSK3B ASCL1 NYAP2 PSMC5 RIMS1 ARFIP2
KCNH2 GABRG2 RGS10 STAT3 GAD2 KCNJ3 STK11 FOXO3 TPH2 STMN1 SYT1 RHOA DRD4 PPP1R12A GFAP PRDX2 RPH3A DLGAP1 NEUROG2 CAMK2B NRGN GRIN2C GRID2 LIFR STK38
PRKCB ARHGDIA ASIC3 TSC2 POU4F1 RB1 STX1A MTOR SCN2A BMF TP73 GEM IGF2BP1 MECP2 CDK5 PPP1R9A LPAR1 PAK1 GIT1 NEFM RASGRF1 LRP4 ADAM17 SPTAN1 PDE10A
NGEF AURKA TIAM1 CHRNA7 MARCKS CHRM4 KCND2 DNAJC5 KCNIP3 PPP1CA ARPP19 PA2G4 CFL1 MAPT FSCN1 PRKCA SNPH AGAP2 DAPK1 CRTC2 GAP43 SLC24A2 CACNB1 PTPN1 MARCKSL1
NR3C1 RPS6 HSPB1 GRIA3 CHUK BCL2 PSEN1 LRRC7 OPRM1 KCNK2 MAPK8IP3 MAPK8IP1 KCNJ6 SRPK2 SLC12A6 KCNC3 IL6ST AXIN1 SH3GLB1 SHC3 CHRNA4 OLIG2 FOS RYR1 SNAPIN
CAMKK2 NOS1 DAB1 CREB1 ASIC1 KCNQ4 TLE1 KCNT1 SLC38A3 KCNJ4 RRN3 RRAS SLC6A3 FMR1 DIXDC1 WWOX ATF1 CASK SYNGAP1 GRIA2 PTEN MME PDE5A DUSP1 MAOA
ITPR1 EPS8 KDR FYN DPYSL2 SPTBN1 LEPR STMN3 PSEN2 TARDBP TAGLN SHC1 GRM5 PARP1 EFNB1 FOXG1 KCNJ1 PARD6A GABRA1 KIF13B RAB3IP DCC GABRB3 CDKN1B TIAM2
LRRK2 TRPM8 PARD3 SMAD2 RPTOR MAP3K5 LMTK2 KCNC1 CDK5R2 CORO1A PI4KB NTRK1 SYN2 NFE2L1 NEUROG1 MEF2A SDHA MARK2 SIK1 RHOT2 EPHB2 CAMK1 LHX3 SIRT1 HES6
TRIO CDC20 SNCAIP STAT5B PFN1 GAD1 DYNLT1 KCNQ3 NOS3 PXN RAP1GAP DLG1 EIF4G3 CAMKK1 SH2B1 DCX PLCL1 DLG2 YWHAZ MAPK3 KSR1 VCP CACNA1D CRIP2 PDPK1
CTNND2 CAMK4 PTPRT CTTN NFKBIB PLCG1 MAP1LC3A CDC25C OLIG1 TCF3 PANX2 MBP ATXN1 ELK1 TUBB CRK MYL9 ABL1 PPP2R5D PIN1 VIM EIF4EBP2 FLNA OPRK1 SNCA
WASF1 NEFL AAK1 GLRB APOE RRAD SULT4A1 KLC2 MSN KCNJ16 FZR1 SCN8A EPHA3 NGFR EPHB1 KCNAB2 STK4 ACACA ACIN1 BRSK1 PRKCD RPS6KB1 FOSB HTRA2 KHDRBS1
STK3 CACNA1B HCN2 NTRK3 NFKBIA NRXN1 BAX RET CASP9 CASKIN1 TRPC6 RAF1 XRCC6 APBA2 VASP RELA VAMP2 CDC25B APBB1 FLOT1 AMPH GRIN1 TUBB4B PRKRA CACNA1C
GNAQ CHN2 KCNC4 PRPH MAPK8 MEF2C TUBB4A NEK3 JUN STMN2 NR4A2 PPP1R2 BCL2L11 ITGA4 GRIA1 STAT1 NSF CNR1 SCN10A NSMF ROBO1 SH3KBP1 FGFR1 CEBPA PRKAA1
CDK5R1 BTK EPHA4 GRIN2A RASGRF2 TP53 ASIC2 KCNA2 CSNK1E LIMK2 ENAH KIDINS220 SRC ATF2 SIRT2 EEF2 DBI CACNG2 BMAL1 NF2 PDGFRA EIF4EBP1 POLR2A KCNA1 PRKCG
SIK2 TOM1L1 CTNNB1 NFKB2 BRSK2 HSF1 ARHGEF7 AKT1 GPHN TNNI3 MC4R MAPK10 SSTR2 SORBS3 PACSIN1 GDI1 PINK1 WEE1 RACK1 PPP1R9B CDK16 DLG4 PHACTR3 ATM WWC1
GRIK1 SDC2 NACC1 CHAT IKBKB DCLK1 PHOX2A SPRY2 NTRK2 KCNK10 AP4E1 MAP2 WASL ADCY3 NEUROD1 SMURF1 PAM SF1 ATN1 NDUFV2 CALY PPP1R14A H2AX GLRA3 GABBR1
SGK1 CREBBP DRD3 SRR SIAH1 CABP1 EIF2S1 PPP2CA L1CAM JAK2 DYRK1A DNM1L OPRD1 PDE4D BEX1 RAPGEF1 MAP2K2 PAK5 KCNA4 RAPH1 KCNMA1 AURKB ANXA1 SYT12
